GO term: regulation of actin filament polymerization
Species: Danio rerio
Database: Gene Ontology annotations
Description: Any process that modulates the frequency, rate or extent of the assembly of actin filaments by the addition of actin monomers to a filament.
Identifier: GO:0030833
Synonyms: regulation of actin polymerization
Parent terms: is a regulation of actin polymerization or depolymerization; is a regulation of protein polymerization
Regulates: regulates actin filament polymerization
Child terms with annotated genes: negative regulation of actin filament polymerization (32); positive regulation of actin filament polymerization (11); regulation of barbed-end actin filament capping (2)
Aspect: biological process
Evidence codes: IBA biological aspect of ancestor; IEA electronic annotation; ISS sequence or structural similarity

Genes annotated directly (5):
- abitram (actin binding transcription modulator): involved in, ISS; IBA
- fam49al (family with sequence similarity 49 member A, like): involved in, IEA
- pfn2b (profilin 2b): involved in, IBA; IEA
- cyria (CYFIP related Rac1 interactor A): involved in, IEA
- cyfip1 (cytoplasmic FMR1 interacting protein 1): involved in, IEA

Genes annotated directly: involved in, IBA (5):
dbnlb pfn1 si:ch211-176g13.8 si:dkey-40c11.2 wasa

Further genes annotated to more specific terms (44):
- add1 (adducin 1 (alpha))
- add2 (adducin 2 (beta))
- add3b (adducin 3 (gamma) b)
- baiap2a (BAR/IMD domain containing adaptor protein 2a)
- baiap2l1a (BAR/IMD domain containing adaptor protein 2 like 1a)
- baiap2l1b (BAR/IMD domain containing adaptor protein 2 like 1b)
- baiap2l2b (BAR/IMD domain containing adaptor protein 2 like 2b)
- capzb (capping actin protein of muscle Z-line subunit beta)
- cdc42ep1b (CDC42 effector protein 1b)
- cdc42ep4b (CDC42 effector protein 4b)
- cdc42ep5 (CDC42 effector protein 5)
- cisha (cytokine inducible SH2 containing protein a)
- cracd (capping protein inhibiting regulator of actin dynamics)
- evla (Enah/Vasp-like a)
- flii (FLII actin remodeling protein)
- gsna (gelsolin a)
- hip1ra (huntingtin interacting protein 1 related a)
- hip1rb (huntingtin interacting protein 1 related b)
- kank1a (KN motif and ankyrin repeat domains 1a)
- kank1b (KN motif and ankyrin repeat domains 1b)
- kank2 (KN motif and ankyrin repeat domains 2)
- kank4 (KN motif and ankyrin repeat domains 4)
- lmod1a (leiomodin 1a (smooth muscle))
- lmod1b (leiomodin 1b (smooth muscle))
- lmod2a (leiomodin 2 (cardiac) a)
- lmod2b (leiomodin 2 (cardiac) b)
- lmod3 (leiomodin 3 (fetal))
- mtpn (myotrophin)
- nck1b (NCK adaptor protein 1b)
- scin (scinderin)
- scinlb (scinderin like b)
- si:ch211-203d1.3 (si:ch211-203d1.3)
- sptb (spectrin, beta, erythrocytic)
- sptbn1 (spectrin, beta, non-erythrocytic 1)
- sptbn2 (spectrin, beta, non-erythrocytic 2)
- ssh1a (slingshot protein phosphatase 1a)
- ssh1b (slingshot protein phosphatase 1b)
- ssh2a (slingshot protein phosphatase 2a)
- ssh2b (slingshot protein phosphatase 2b)
- tmod1 (tropomodulin 1)
- tmod2 (tropomodulin 2)
- twf2b (twinfilin actin-binding protein 2b)
- vaspb (vasodilator stimulated phosphoprotein b)
- vill (villin-like)
